Disease: combined pituitary hormone deficiency
Species: Homo sapiens
Database: Alliance of Genome Resources disease annotations
Description: A hypopituitarism characterized by deficiency in growth hormone and at least one other pituitary hormone.
Identifier: DOID:9410
Synonyms: panhypopituitarism; Simmond's disease; Simmonds' disease
Parent terms: is a hypopituitarism
Child terms with annotated genes: combined or isolated pituitary growth hormone deficiency 7 (1); combined pituitary hormone deficiency 4 (1); combined or isolated pituitary hormone deficiency 8 (1); combined or isolated pituitary hormone deficiency 1 (1); combined pituitary hormone deficiency 2 (1); combined pituitary hormone deficiency 3 (1); combined pituitary hormone deficiency 6 (1); X-linked panhypopituitarism (2)
Evidence codes: IEA electronic annotation

Associated genes (1):
- LHX4 (LIM homeobox 4): implicated via orthology, IEA based on lhx4 (Dre)

Further genes annotated to more specific terms (8):
LHX3, OTX2, POU1F1, PROP1, RNPC3, ROBO1, SOX1, SOX3
